NCIH524
Homo sapiens, Harmonizome dataset CCLE Cell Line Gene Expression Profiles

Set type: cell line
Association: gene-cell line associations by differential expression of gene across cell lines
Measurement: gene expression by microarray

High expression (772):
RBFOX3, NPW, DBH-AS1, EYA2, EPHA6, SNTB1, LOC100272217, LYPD4, ZDHHC15, HOXD3, NUDT10, LINC00588, C14orf93, LINC02078, GABRA5, LOC100289092, OLIG2, SUGP1, KIF19, CCDC177, MMD2, MAGEE2, RUVBL1, TMEM97, RIMS4,
BLMH, AANAT, GPS1, PQBP1, TUBGCP4, ASPDH, ACLY, ZNF420, RRP9, CRABP1, SRL, PRRG3, SNTG2, CACNA1F, CLEC4G, BTBD17, NAP1L3, SSTR2, POM121L9P, KATNB1, PRDM14, MGC2889, PDHA1, SEZ6, PRPH2,
TCP1, MAPDA, BIRC5, GUSBP5, TCEAL7, PPP1R17, FKBP3, SLC25A19, MTNAP1, GPHN, NONO, TUBGCP5, LNP1, TNNC2, UBE2O, PRDM13, GPM6A, NGB, SPZ1, CFAP52, BRS3, CHST8, SGTA, CAMKV, NUP188,
OLIG1, FAM120C, GADD45GIP1, GABBR2, GLRX5, CCDC181, ELOB, LOC100630918, PTGR3, PABPC5, NAT9, RPS6KL1, ENTR1, MKS1, ZNF883, NEUROD2, TEF, ANAPC11, RPL3L, NTMT1, MIS18A, MRPL12, ESX1, ZDHHC22, PVT1,
MYOZ3, KLC1, ANP32A, NUP85, PRPS1, SLC5A10, CHCHD6, THSD7B, FAM209B, ARSF, EEFSEC, FASTKD3, ECSIT, PDIA5, PTDSS2, MSI1, ABHD14A, SNHG20, RPL38, GABRB3, SHF, MRPL58, MRPL38, PDE4C, CCKBR,
DCAF12L2, LOC728024, HBM, RABEPK, RUNX1T1, ZCCHC18, FAM218A, MYOD1, SLC22A17, ARHGAP19-SLIT1, ECRG4, RNPS1, KANSL1-AS1, NGRN, EIF2B2, NDUFB10, FIMP1, ATP2B3, DKC1, RC3H2, PPM1N, NAIF1, PIN1, OLFM1, NRL,
HAUS7, CCNB2, SDHAF1, IPO13, SPAG9, POLDIP2, NHLH2, URB1-DT, POLR3K, SNCB, PCBP4, TSR2, NEUROD4, TLCD3B, EID2B, OTX2, RPRML, SIX6, NEUROD1, LMO1, EARS2, GEMIN2, PIN4, BEX5, RHBDL3,
ILF3, RBFA, SUPT16H, SPEN-AS1, KCNJ4, TTC5, POLR2I, PODXL2, SEC22A, EIF4A3, JPT1, LOC728485, VMA12, PDE2A, FBL, DLL3, COG1, SLC18B1, TUBA4B, ZMYND19, GTPBP3, DOLPP1, CLVS1, MINDY2, ZIC1,
MRPS7, LOC100128361, TTC7B, LHX2, SYTL4, RAPSN, SLC1A7, TRAP1, CNBP, PRMT5, FOXN1, ZNF780B, ATRX, CACNA1B, ZNF302, OTUD7A, ANKRD13B, FARSA, TRIM9, DOC2A, PHF21B, MED27, EXOC5, CHRNA1, MAP6D1,
OTP, UBE3A, EML5, MYC, SLC38A5, SRSF1, HPRT1, TMX1, SLC6A15, PDCD2, FMC1, RAB26, NDUFB11, DMAC2L, PPP1R14A, MAT2A, SH3GL2, ATP6V1A, CTU2, IRX1, PDRG1, NCAN, UGT3A1, TCEAL2, ALKBH1,
LRRC3B, MTHFD1, GABRA1, KCNK7, DDX49, DNAL1, SUSD2, DCTPP1, CLCN5, LYSET, LHX3, FTSJ1, RBP1, SCML1, TIMM50, RSKR, NDN, LSM4, MATR3, DDX24, CKB, CLCN4, PNN, HES6, KIAA1755,
POLR2E, TBL3, THAP10, TMOD2, AHSA1, CD163, LINC02693, LOC100129917, ATP1A3, PIGH, HPCA, LOC100289361, UQCR11, NEFM, ZNF483, BEX1, ACYP1, OIP5, GRM2, HIRIP3, THAP11, METTL3, SYNJ2BP, SCN3B, ASIC1,
GTF2A2, ASPSCR1, RPL27A, NEUROD6, GRIN2A, PRL, JPH4, MCRIP1, TMEM272, IRAK1BP1, ATG2B, GPR26, UPF3B, REC8, ADAMTS8, TUBA4A, LRCH2, LOC400099, EFCAB5, DAND5, EMC9, ZIC3, LOC100505932, CCDC22, PPM1E,
PDCD2L, BEX2, SH3GL3, OXA1L, PLAAT1, ERAL1, USP11, DNAJC18, KCNJ3, SLC5A11, SLC25A41, LHFPL3, NTNG2, UQCC6, ADARB1, OTX2-AS1, ST8SIA1, POLR3D, GKAP1, ZIK1, OPRL1, PHKA1, QTRT1, FAM216A, NKX2-1,
HAPLN4, COX11, RBM18, EXOSC5, MIPOL1, NKAPP1, SLN, EID2, GPI, UBQLN2, AP1AR, RIOX2, FUT2BP, NME1, ZNF311, FKBP4, CDKAL1, SNX12, PSMG1, PAICS, GALNT16, NOVA1, ELAVL2, PSPC1, MYLK-AS1,
RAB3C, HEY2, SLC17A7, UCK1, LOC554206, LOC728819, TEFM, HAGH, SCAMP5, PAGR1, ARMCX4, NTHL1, TEPSIN, SYP, UNC13A, JAM2, TTYH2, NEXMIF, MIR4453HG, ATAD5, ZNF573, EFTUD2, LRFN1, SVOP, NUDT11,
BEX4, EPHA8, ISL2, CDK5RAP1, ARMCX5, SOX5, ZNF546, KNOP1, ELP1, TMEM145, APEX1, WWOX, NOP56, PIGW, DHX9, RNF126, ZNF567, KALRN, CCL26, ABCB7, ATP5MJ, CRYBG3, RIPPLY2, PAPSS1, TTC8,
ZNF354C, ZKSCAN2, TUFM, CBS, CITED1, COQ9, DUS1L, NHLH1, EXOC3-AS1, CFDP1, MTCL3, TCP10L, CAMK2B, TMEM259, ATOH7, LOC100507634, SSBP3, CHODL, TMEM266, SCAMP1, PCCB, EEF2, OPA1, RCOR2, ZNF607,
UBR7, E2F1, SRRM4, FAM184B, EEF1A2, NSMCE3, POU3F1, GDAP1L1, EIF4A2, FAM234B, GRPEL1, SYNGR4, APBA2, ZNF41, QRFPR, VWA5B2, PRMT1, PGS1, PPP1R3E, TRO, PDXP, UPRT, TAF9B, EIF3J, TTC9B,
ACKR1, CCM2L, PARP6, TMEM177, COQ4, POU3F3, H1-4, CIPC, ALDH1A2, CFAP61, ADAMTS20, MAGI2, BRSK2, THTPA, LOC100506083, SEPTIN3, HCAR1, ELAVL4, TNNT2, TSPAN3, ARHGAP44, DLK1, RASD1, DBR1, MAGEF1,
LANCL1, SLC25A5-AS1, ZNF594, TXLNG, MPV17L2, ORC6, ZNF317, CELF1, CDK8, B3GNT1, RAB39A, HSP90AB1, ZNF276, DTD1, DOCK3, HAUS5, GTF3C1, LCMT1, CNRIP1, DNAJB7, RNF113A, TSHZ1, HERC2, DCX, SAMD14,
GTSE1-DT, SLITRK4, CHRNA5, POLR2C, KHDRBS2, CSTF3, TIMM17B, ZNF146, SLC25A39, SLC25A14, MTMR7, EID1, TP53I11, KRI1, TAL2, PWAR5, CYYR1, STC1, WDR35, PHB1, TMEM242, CERS1, IGSF11, MYT1L, C14orf132,
DHX35, JAM3, MELTF-AS1, SIAH3, CACNA2D2, GNG8, TMEM132E, FUZ, GATD3, LOC100507194, UTP4, HOXD13, PLPPR5, TRIR, ASPHD1, SLIRP, IGSF21, CFAP20, RBM26-AS1, C1QTNF4, YJU2, PPFIA2, SLC1A2, DUSP9, GTF2H5,
FAM222A, SLC16A10, ITGA7, PSMD8, RIOX1, LRCH3, ZNF781, PNMA2, SNHG10, GCK, FRMPD3, ZNF660, SKA2, DPH5, NAPB, ANGEL1, PARP2, TIGD7, DUSP26, SLC35F1, CABP7, PLD6, GGT5, LPL, PET100,
HSD17B10, EIF1AX, KDM4D, NUP93, AP5M1, JMJD6, CIAO2B, NHP2, TIMM13, CSNK2A2, NEUROG2, RCN2, HBQ1, MYEF2, ARL16, SSX2IP, FBLL1, PAIP2, UQCRC2, HCN1, POMGNT2, SNHG9, ACSL6, TIMM9, AMER2,
TRMT1, GNAT2, RAPGEF5, CHD4, C17orf100, CENPV, NEUROG1, C3orf80, RAB3A, ZFR, DCC, CHGA, MRPL10, EPB41L4B, HDGFL3, WDR59, ANK1, CACTIN, MGC16275, ZNF540, NKAP, KBTBD12, PNMA8A, SF3B5, ANKS3,
ARMC6, ZNF620, DUT, VBP1, ABCA5, RUNDC3B, EGFLAM-AS2, MAU2, WDR74, ABCC8, RALGDS, XRCC3, ARHGEF9, TP53INP2, GABRG1, TLE6, PENK, SOCS4, PHF5A, COL9A1, INSM1, EXD2, PHOSPHO2, ZNF334, FSD1L,
MED6, RTN1, SCG3, TIMM44, TADA2A, MRPL4, COA7, NCBP1, CRB1, CACNA2D1, STXBP5L, MEGF11, RAP1GAP2, ETFA, MRPS2, ZNF875, KIRREL2, PPEF1, APRT, HACL2, GRIPAP1, MCM2, SYN3, OGN, AKAP14,
USP10, GAA, FBXL21P, NAE1, ENKD1, RASL10B, NDUFA11, ZNF556, COMMD4, BRCC3, SENP8, PPP4R4, NKAIN3, KLHDC2, LRRTM2, LOC646903, ZNF711, ARHGEF25, MCTS1, HDDC2, CA10, ZNF462, RBM23, PHYHD1, AGAP1,
ADAM11, RYR2, NALF2, POLE2, APMAP, C15orf61, MTA1, ZNF423, GUCA1C, VPS4A, DYNC2H1, TRMT61A, ZNF649, UNC5A, APOOL, UBE2G2, GSTZ1, ZNF287, GATC, DHRS13, QTRT2, CADM3, ARHGEF4, LGI2, ADD2,
TSPAN9, SYT6, PALM2AKAP2, SLC25A36, SEMA5B, KCND2, KCNC1, RNF157, STMN2, SAP30BP, ANKRD55, SIX3, PLA2G3, LSM7, ZKSCAN7, TMSB15A, C14orf39, CALN1, UMPS, TSC22D1-AS1, PLEKHG4, ARC

Low expression (721):
WIPF2, CSNK1D, ECHS1, B3GNT2, ITSN2, EEF1AKMT2, LOC100507033, PIAS3, KRT71, CNGB3, OR5I1, CCDC163, LOC100507477, CLRN3, SCARF1, WBP1L, PGBD3, LRRC74A, RDH8, LTC4S, ZDHHC6, SPEF1, SFT2D2, TESK1, CD3E,
ECSCR, FHIP2A, PCNX3, DSCAML1, CYBC1, ANXA11, COL7A1, HPS6, LOC286059, IL20, RHOG, HYAL2, TERB1, LINC00540, GLYAT, CSH2, CNN2, UGT2B15, WFDC5, ABI1, CFLAR, ELF1, ALPP, RAPGEF3, CLIC1,
MYH13, CHPF2, LINC01465, MEAK7, OARD1, EFR3A, GBF1, PDZRN4, CBLN3, DNAJB12, SH3BP1, TUT7, KCNA6, HERC4, POLD4, TSC22D4, SFTPB, CXCL9, CCNYL1, HRC, FMN1, CFLAR-AS1, GPR87, HCG22, RNPEPL1,
KRT40, FAM149B1, LDHD, DCSTAMP, PCDHB17P, LPIN3, NR0B2, CLIC6, CTDSP1, SLC25A28, ELOVL1, HTR4, TRIM8, ACOX3, KRTAP4-8, SHOC2, CCDC7, PALM, RTL3, FAM111A, NYAP2, ANXA7, SHCBP1L, H6PD, TNFRSF9,
SLC44A4, CAMP, PAX4, TRIM63, SMAD3, TAAR5, IDE, S100A9, MGC34800, PDE4DIP, OGFOD3, ZNF575, CLEC4E, CASP8, ZSWIM8, TNFSF14, DDX4, FBH1, FLJ37201, FMO3, CR1L, SIGIRR, RAB5B, RHO, IER5L,
STAP1, FLACC1, IRAK4, CYB561A3, SH3TC2, FGF14, ADAMTS9, WDR45B, FCRL5, P2RY10, SIPA1, OLIG3, KIF20B, NDEL1, CXXC1P1, S1PR2, LOC100631378, ZBTB22, S100A10, COQ10B, FAM186A, CLEC4C, LCOR, UHMK1, SLK,
IKBKE, IL31RA, CCDC190, EXOSC1, LASP1, FGF20, PLPP5, TMEM105, ETFB, ERBIN, MOV10, GABRR3, PRKD2, ISG15, MYLK2, EFCAB14, HYAL3, CDH17, CPZ, CASP6, SEC23IP, ILDR1, CRTC2, PTPRC, UBQLNL,
PCDHGB5, INPPL1, NLRC3, ZBED6, SHC1, CD300LD-AS1, CCDC172, MICA, CRELD1, KRTAP2-1, CLEC12B, VSIG10L, NPC2, PRLR, EFNA4, S100A11, CTDNEP1, APOL4, OFCC1, CACUL1, PIGR, GHRH, ARPC1B, LOC100506526, RNF10,
MIR23AHG, SPINK6, CCM2, SPRYD3, VSIG1, CAPN1, SPATA4, UMODL1-AS1, ELN, PCDH15, POFUT2, C4orf17, AHI1-DT, LAMTOR2, DENND1B, EEIG1, XCR1, THSD4, WDR97, MMP19, PLA2G2E, IDO2, CXCR6, C4orf54, PLEKHF1,
TRBV25-1, ZFAND2B, REEP3, C1orf54, WWTR1-AS1, NECTIN4, VPS26A, DCANP1, ADRA1A, LOC338963, LOC100130700, KNCN, TLN1, NAPSB, TMEM109, LGALS8-AS1, NEK7, ANKIB1, ANXA2P1, IBSP, ZP4, NUP210L, RHOH, SMARCAL1, CIITA,
BSND, CHSY3, IDNK, KRTAP9-9, TNFRSF1A, TMEM9B, WDR37, RPP38, CIMAP1C, OR8G1, OR14J1, BTN3A2, NCSTN, ATP6V0D2, CNOT2, MYL10, ITGAM, CDC42SE1, WIPF3, PEX39, ARID5A, ELK3, RTP3, TRAPPC14, BMP7,
XGY2, CASP10, MRPS16, CCL8, TMBIM4, SPSB2, SLC6A12, RIGI, CD53, RHOC, MAP3K11, GYPB, DEFB119, IGLL1, TOR1AIP2, PPP2R3B, MYH9, NDST2, RBIS, SLAMF9, TMEM134, GSDMD, DNAH1, TEX47, PLAAT5,
IRF2, PHLDB3, KCMF1, ODAM, ABCC10, RIPK1, WAPL, MROH2B, CARINH, SH2D1B, LOC100506725, LOC100506047, ZFP36, RNF148, TCIRG1, DUSP18, MGAT1, PCSK7, ABO, RHBDL2, PARD3B, PHF24, SULT1C2, CRB3, ZC3H12A,
DRAM1, PAEP, LOC100134368, CA1, ACADVL, GNA14, MICB, PGR, SLCO1B1, EDDM3A, IRF1, ABCB8, MS4A8, CRNN, GPR17, LMNA, BRDT, ADAMTSL4, NOX1, SPAM1, TRIM38, POGK, ARHGAP1, SLC35B3, ITGAX,
NEK11, LOC100506431, TRBV7-8, ADTRP, LRRC25, LOC100506368, PAQR6, CP, SMC1B, PLEKHA2, ANKRD13D, LOC441601, MAN2B2, CARNMT1, SCGB1A1, EML3, CC2D1B, KCTD21, MON2, LGALS1, LMF1, ACADS, FCRL4, GABRR2, GADD45B,
PAPPA2, CTSK, GFI1B, ABCB10, SPMAP1, ZNF469, TNIP2, H2AP, CDH5, CEACAM7, FN3KRP, H2AC15, GYPA, DDAH2, CD1D, ATF7, POLL, IGFL2, COL6A5, FRMD8, TAGLN2, TRIM29, SLURP1, MOB3C, HOXB8,
NT5C2, LOC151760, RXFP2, FBXO39, ARAP1, TRIM5, PLEKHN1, P2RY13, LOC100505685, WHR1, C5orf47, S100G, TPRXL, LGALS8, NLRP1, MUC1, ETHE1, STYXL2, ENPP3, CSF2, NCR1, MARCHF3, DGKQ, MROH1, GARIN2,
TP63, C16orf82, MRGPRF, PLEKHA4, AADACL2, MAP4K2, LOC400655, HBB, PRKCB, ROPN1L, DNAH10, UGP2, NQO2, MIR22HG, MYL5, MAPK9, DEFB118, TRPV2, ADAM12, CIC, GNG5, LOC100130502, TAPBP, ADGRG7, ARHGEF38,
PSCA, FAXDC2, BACH1, CXCR5, ZBTB4, KIF25-AS1, CCDC116, DOCK5, TMEM87B, EXOC3, SYNPO2, ANKRD52, TERB2, LY6G6D, BMX, CTAGE11P, DNAJC1, LUZP2, SLF2, TFAP2B, NEAT1, GARIN5B, OMP, ISOC2, LOC100652999,
STAM2, FOXL1, BEST3, LOC440173, SH3BP2, C3orf22, MAL, LINC00261, MITD1, APOL2, NPHP3-AS1, IFITM2, SLITRK6, CAPN5, CDK2AP2, MSN, ACE2, SEC24C, FOXP4, KCTD11, HKDC1, KDM2A, LZTS2, ATXN1, PDCD1LG2,
MCU, LOC100505592, VXN, SIRPG, ACTR3, CEP55, MYRF, DSG3, ARFIP2, OR3A1, OR51E1, CNGA1, LMAN1L, LDLRAP1, ADRA2A, DEFB121, TMPRSS11E, ADGRE2, B4GALT1, ETV5, MIR3682, OSTF1, COL22A1, TMEM234, LOC284023,
GKN2, PLEKHS1, CYB5R1, ABRAXAS2, PRDM4, TPM3, SIDT2, PRAMEF12, ECD, C1RL-AS1, MMRN2, BLOC1S3, TMEM127, EPC1, LOC441025, IL2RB, DCST1, NBN, TAS2R39, TRAF6, HTRA4, TM4SF18, YME1L1, F2RL2, KLK7,
NOD1, FCGR2B, KIN, REXO1, ZPLD1, TDRD10, KRT222, PACS1, ANXA13, CAP1, MICU1, SLC22A9, MECR, LOC100505664, GRM1, NKAIN2, LRRC32, RBP4, PFN4, SP110, APOL5, TIMP1, PLA2G2F, PHLDB1, IL18BP,
BIRC7, AGRN, TGOLN2, ISLR, HIF1AN, GOLPH3L, NT5C1B, CLDN7, TAS2R16, LOC100132735, C10orf53, HTR5A, MS4A7, MYPOP, DMRTB1, SLC8B1, LINC00208, FETUB, ORAI3, CMTM6, TAFA1, NECAP2, VCPIP1, CCL25, BLZF1,
AGR2, CYP2E1, TTR, ZBED2, TENT5D, LOC100505718, NAA80, ALAS2, FIS1, ENDOD1, SLC5A1, PADI4, UBE2H, HERPUD2, LOC100506498, HEPACAM, LOC401320, SH3BGRL3, LOC284561, EPO, ELOVL3, NUTM1, VWA5B1, HPS1, A2ML1,
SPATA1, ALOX12P2, KLK10, SLC22A11, INSRR, CLDN16, CCDC93, C3AR1, SYNE3, CYP17A1, DHX58, BARD1, STN1, GBP6, HLA-C, ATOSB, RPS6KA4, SPOPL, NEBL, LOC100130111, ACTL10, ABRA, PTHLH, JPH2, LOC100506457,
CRYBA1, TRPV1, C6orf47, ASMTL-AS1, TTLL6, CAPNS2, ARMH3, FAM124B, IFITM10, INSL5, NMI, XYLT2, ODF1, TRPV3, SYPL1, FHL3, PANX3, NKAIN4, SLC22A8, COG6, VCL, STK17A, SERPINB13, SPINK1, CD2AP,
TTTY10, CYB561D1, ADCY5, TLR1, HLA-E, MAST2, PURB, LOC646268, LINC02860, H1-9P, HELZ2, PAOX, EPS8L3, DHRS9, RELA, CUBN, GBP1P1, EGR1, ITGB6, OR7A5, TMEM106C, KRTAP1-5, GJB3, CDCA3, GATA4,
BCL2A1, SACK1H, LENG9, PARP10, OTOF, MARVELD3, TM4SF4, IL23A, CDC42EP4, LTBR, KRT4, C3, SPRY4, TBX18, GRIK1-AS2, SESN2, NME3, ZSCAN20, SUFU, SIGLEC10, HES1
